Organism: Mus musculus
Source: Enrichr library miRTarBase 2017
Set type: experimentally supported targets of a microRNA
Resource: http://mirtarbase.mbc.nctu.edu.tw/

Genes (16):
CXORF56, C5ORF52, Otop1, Vash1, Pkn3, Msrb3, Golga2, Klc1, Ncan, Scrt2, Fbxl14, Homez, Pon2, Csnk1e, Itgav, Sdf2l1

Gene set: mmu-miR-761
